Organism: Drosophila melanogaster
Source: FlyEnrichr library Anatomy GeneRIF Predicted zscore
Set type: genes predicted for the term from their co-expression with genes already linked to it

Genes (15):
- ci (cubitus interruptus)
- Cirl (Calcium-independent receptor for alpha-latrotoxin)
- drl (derailed)
- ds (dachsous)
- ed (echinoid)
- Egfr (Epidermal growth factor receptor)
- emc (extra macrochaetae)
- goe (gone early)
- hbs (hibris)
- Inx2 (Innexin 2)
- Inx3 (Innexin 3)
- noc (no ocelli)
- numb (numb)
- shg (shotgun)
- Wnt5 (Wnt oncogene analog 5)

Set: epithelium
